Nitric-oxide synthase endothelial (NOS3)
Therapeutic Target Database, clinical trial target

Gene: NOS3
Synonyms: Nitric oxide synthase, endothelial; NOSIII; NOS,type III; NOS type III; Endothelial nitric oxide synthase; Endothelial NOS; ENOS; EC-NOS; Constitutive NOS; CNOS
Class: Paired donor oxygen oxidoreductase
EC number: EC 1.14.13.39
Function: NO mediates vascular endothelial growth factor (VEGF)-induced angiogenesis in coronary vessels and promotes blood clotting through the activation of platelets. Produces nitric oxide (NO) which is implicated in vascular smooth muscle relaxation through a cGMP-mediated signal transduction pathway.

Drugs by highest clinical status
Phase 3: Tilarginine acetate (modulator)
Phase 2: L-NAME (inhibitor); ACCLAIM (stimulator); VAS-203 (inhibitor); MTR105 (inhibitor)
Phase 1: Autologous cell based gene therapy (modulator)
Terminated: L-NIL (inhibitor)
Investigative: AP-Cav (inhibitor); Se-Ethyl-Isoselenourea (inhibitor); 6s-5,6,7,8-Tetrahydrobiopterin (inhibitor); 1,2,4-Triazole-Carboxamidine (inhibitor); 4-Methyl-3,6-dihydro-1H-pyridin-(2Z)-ylideneamine (inhibitor); N-(Chlorophenyl)-N'-Hydroxyguanidine (inhibitor); 4-Methyl-5,6-dihydro-1H-pyridin-(2Z)-ylideneamine (inhibitor); L-Homoarginine (inhibitor); 2,4-Diamino-6-Phenyl-5,6,7,8,-Tetrahydropteridine (inhibitor); S-Isopropyl-Isothiourea (inhibitor); 7-Nitroindazole-2-Carboxamidine (inhibitor); 5,6-Cyclic-Tetrahydropteridine (inhibitor); L-2-Amino-4-(Guanidinooxy)Butyric Acid (inhibitor); 4-Ethyl-5,6-dihydro-1H-pyridin-(2Z)-ylideneamine (inhibitor); N1,N14-Bis((S-Methyl)Isothioureido)Tetradecane (inhibitor); 1-(2-amino-benzothiazol-5-yl)-2-ethyl-isothiourea (inhibitor); S-Ethyl-N-Phenyl-Isothiourea (inhibitor); N,N-dimethylarginine (inhibitor); Hydroxydimethylarsine Oxide (inhibitor); 5-Ethyl-3-methyl-pyrrolidin-(2Z)-ylideneamine (inhibitor); Nitroarginine (inhibitor); Ethylisothiourea (inhibitor); 5-Nitroindazole (inhibitor); 1-(2-amino-benzothiazol-6-yl)-2-ethyl-isothiourea (inhibitor); 6-Nitroindazole (inhibitor); 6-isobutyl-4-methylpyridin-2-amine (inhibitor); 7-Methyl-[1,4]thiazepan-(5E)-ylideneamine (inhibitor); 2-Aminothiazoline (inhibitor); (5-Imino-[1,4]thiazepan-3-yl)-methanol (inhibitor); L-NIO (inhibitor); 4-Ethyl-pyrrolidin-(2Z)-ylideneamine (inhibitor); 4-methyl-6-propylpyridin-2-amine (inhibitor); [1,4]Thiazepan-(3E)-ylideneamine (inhibitor); 7-(2-Nitro-ethyl)-azepan-(2Z)-ylideneamine (inhibitor); 3-Bromo-1H-indazole-7-carbonitrile (inhibitor); 2-Amino-5-(N-nitro-guanidino)-pentanoic acid (inhibitor); 4,5-Dimethyl-pyrrolidin-(2Z)-ylideneamine (inhibitor); 7-nitro-1H-indazole (inhibitor); (6r,1'r,2's)-5,6,7,8 Tetrahydrobiopterin (inhibitor); N5-(1-iminopropyl)-L-ornithine (inhibitor); (S)-3-Propyl-[1,4]thiazepan-(5E)-ylideneamine (inhibitor); 6-(2-Fluoropropyl)-4-methylpyridin-2-amine (inhibitor); Azepan-(2Z)-ylideneamine (inhibitor); 6-(3-Fluoropropyl)-4-methylpyridin-2-amine (inhibitor); S-(Dimethylarsenic)Cysteine (inhibitor); 3-Methyl-[1,4]thiazepan-(5E)-ylideneamine (inhibitor); 3-Ethyl-[1,4]thiazepan-(5E)-ylideneamine (inhibitor); 1400W (inhibitor); Pyrrolidin-(2Z)-ylideneamine (inhibitor); Piperidin-(2E)-ylideneamine (inhibitor); 4-Methyl-piperidin-(2E)-ylideneamine (inhibitor); 5-Methyl-pyrrolidin-(2Z)-ylideneamine (inhibitor); N-omega-allyl-L-arginine (inhibitor); THIOCITRULLINE (inhibitor); 3,4-Dimethyl-pyrrolidin-(2Z)-ylideneamine (inhibitor); N-Omega-Hydroxy-L-Arginine (inhibitor); N5-(1-iminobutyl)-L-ornithine (inhibitor); [1,4]Oxazepan-(3E)-ylideneamine (inhibitor); 4-Methyl-pyrrolidin-(2Z)-ylideneamine (inhibitor); (5S,6R)-[Octahydro-quinolin-(2E)-ylidene]amine (inhibitor)
Investigative: N-omega-propargyl-L-arginine (inhibitor); N5-(1-iminobut-3-enyl)-L-ornithine (inhibitor); Hexahydro-cyclopenta[c]pyrrol-(1Z)-ylideneamine (inhibitor); [1,3]Oxazinan-(2E)-ylideneamine (inhibitor); [1,4]Thiazepan-(5E)-ylideneamine (inhibitor); (S)-2-Amino-5-(N-methyl-guanidino)-pentanoic acid (inhibitor); 2-amino-4-methylpyridine (inhibitor); [1,3]Thiazinan-(2E)-ylideneamine (inhibitor); (5S,6S)-[Octahydro-quinolin-(2E)-ylidene]amine (inhibitor); 2-Methyl-[1,4]thiazepan-(5E)-ylideneamine (inhibitor); (S)-6-Amino-2-(2-imino-ethylamino)-hexanoic acid (inhibitor); N-(5-Amino-6-oxo-heptyl)-acetamidine (inhibitor); 3-bromo-7-nitro-1H-indazole (inhibitor); 3-Methyl-pyrrolidin-(2Z)-ylideneamine (inhibitor); 4-Ethyl-5-methyl-pyrrolidin-(2Z)-ylideneamine (inhibitor); 5-Ethyl-4-methyl-pyrrolidin-(2Z)-ylideneamine (inhibitor); Cacodylate Ion (inhibitor); 2-Propanol, Isopropanol (inhibitor); 2-Methyl-2,4-Pentanediol (inhibitor); Heme (inhibitor); Acetate Ion (inhibitor)
